# sphingomyelin phosphodiesterase activity

Organism: Homo sapiens
Source: Harmonizome dataset GO Molecular Function Annotations
Set type: molecular function
Association: gene-molecular function associations from curated gene annotations
Measurement: association by literature curation

Catalysis of the reaction: H(2)O + sphingomyelin = ceramide + choline phosphate + H(+). (Gene Ontology, GO_0004767)

Genes (7):
- SMPD1 (sphingomyelin phosphodiesterase 1)
- SMPD2 (sphingomyelin phosphodiesterase 2)
- SMPD3 (sphingomyelin phosphodiesterase 3)
- SMPDL3A (sphingomyelin phosphodiesterase acid like 3A)
- ENPP7 (ectonucleotide pyrophosphatase/phosphodiesterase 7)
- SMPDL3B (sphingomyelin phosphodiesterase acid like 3B)
- SMPD4 (sphingomyelin phosphodiesterase 4)

Link: http://amigo.geneontology.org/amigo/term/GO:0004767
